# Normosmic congenital hypogonadotropic hypogonadism ORPHA:432

Organism: Homo sapiens
Source: Enrichr library Orphanet Augmented 2021
Set type: genes associated with a disease
Resource: http://www.orphadata.org/

Genes (117):
- ST8SIA3 (ST8 alpha-N-acetyl-neuraminide alpha-2,8-sialyltransferase 3)
- FGFR1 (fibroblast growth factor receptor 1)
- ZCCHC12 (zinc finger CCHC-type containing 12)
- IGDCC3 (immunoglobulin superfamily DCC subclass member 3)
- RND2 (Rho family GTPase 2)
- NEFM (neurofilament medium chain)
- DUSP6 (dual specificity phosphatase 6)
- GDAP1L1 (ganglioside induced differentiation associated protein 1 like 1)
- SLC7A3 (solute carrier family 7 member 3)
- CACNG7 (calcium voltage-gated channel auxiliary subunit gamma 7)
- NLGN3 (neuroligin 3)
- BRSK1 (BR serine/threonine kinase 1)
- ZDHHC22 (zDHHC palmitoyltransferase 22)
- TMEM151B (transmembrane protein 151B)
- BSN (bassoon presynaptic cytomatrix protein)
- NCAN (neurocan)
- SULT4A1 (sulfotransferase family 4A member 1)
- FBN3 (fibrillin 3)
- SLC8A2 (solute carrier family 8 member A2)
- SALL2 (spalt like transcription factor 2)
- CRMP1 (collapsin response mediator protein 1)
- MSI1 (musashi RNA binding protein 1)
- PLPPR5 (phospholipid phosphatase related 5)
- XKR7 (XK related 7)
- CRABP1 (cellular retinoic acid binding protein 1)
- CELF3 (CUGBP Elav-like family member 3)
- HS6ST1 (heparan sulfate 6-O-sulfotransferase 1)
- INA (internexin neuronal intermediate filament protein alpha)
- JPH3 (junctophilin 3)
- GNG3 (G protein subunit gamma 3)
- CNMD (chondromodulin)
- NLGN2 (neuroligin 2)
- SEMA6A (semaphorin 6A)
- PCDH8 (protocadherin 8)
- WDR11 (WD repeat domain 11)
- CELSR3 (cadherin EGF LAG seven-pass G-type receptor 3)
- HES3 (hes family bHLH transcription factor 3)
- NKAIN4 (sodium/potassium transporting ATPase interacting 4)
- KIF5A (kinesin family member 5A)
- PHC1 (polyhomeotic homolog 1)
- COL26A1 (collagen type XXVI alpha 1 chain)
- KCNQ2 (potassium voltage-gated channel subfamily Q member 2)
- IGDCC4 (immunoglobulin superfamily DCC subclass member 4)
- TAC3 (tachykinin precursor 3)
- KIF1A (kinesin family member 1A)
- GNRHR (gonadotropin releasing hormone receptor)
- NNAT (neuronatin)
- TAGLN3 (transgelin 3)
- HAPLN4 (hyaluronan and proteoglycan link protein 4)
- KISS1R (KISS1 receptor)
- CENPVL1 (centromere protein V like 1)
- FGF17 (fibroblast growth factor 17)
- CNIH2 (cornichon family AMPA receptor auxiliary protein 2)
- TCEAL5 (transcription elongation factor A like 5)
- TACR3 (tachykinin receptor 3)
- PRR36 (proline rich 36)
- C2CD4C (C2 calcium dependent domain containing 4C)
- PLPPR3 (phospholipid phosphatase related 3)
- NKAIN1 (sodium/potassium transporting ATPase interacting 1)
- MYCN (MYCN proto-oncogene, bHLH transcription factor)
- JPH4 (junctophilin 4)
- PURG (purine rich element binding protein G)
- CRB2 (crumbs cell polarity complex component 2)
- LINGO1 (leucine rich repeat and Ig domain containing 1)
- CAMKV (CaM kinase like vesicle associated)
- PROK2 (prokineticin 2)
- NYAP1 (neuronal tyrosine phosphorylated phosphoinositide-3-kinase adaptor 1)
- UNC5D (unc-5 netrin receptor D)
- FAM171A2 (family with sequence similarity 171 member A2)
- SV2A (synaptic vesicle glycoprotein 2A)
- FGF8 (fibroblast growth factor 8)
- FAM131B (family with sequence similarity 131 member B)
- TMEFF1 (transmembrane protein with EGF like and two follistatin like domains 1)
- INPP5F (inositol polyphosphate-5-phosphatase F)
- GUCA1A (guanylate cyclase activator 1A)
- SALL3 (spalt like transcription factor 3)
- GRIK5 (glutamate ionotropic receptor kainate type subunit 5)
- TRIM71 (tripartite motif containing 71)
- GNRH1 (gonadotropin releasing hormone 1)
- SEMA5B (semaphorin 5B)
- PRKCG (protein kinase C gamma)
- LHFPL4 (LHFPL tetraspan subfamily member 4)
- KISS1 (KiSS-1 metastasis suppressor)
- ZIC3 (Zic family zinc finger 3)
- CLDN6 (claudin 6)
- PROKR2 (prokineticin receptor 2)
- IGLON5 (IgLON family member 5)
- SOX3 (SRY-box transcription factor 3)
- CACNA1B (calcium voltage-gated channel subunit alpha1 B)
- PIANP (PILR alpha associated neural protein)
- GAL3ST3 (galactose-3-O-sulfotransferase 3)
- DISP3 (dispatched RND transporter family member 3)
- IGFBPL1 (insulin like growth factor binding protein like 1)
- LRRC4B (leucine rich repeat containing 4B)
- FAM120A2P (family with sequence similarity 120A2, pseudogene)
- BTBD17 (BTB domain containing 17)
- NACAD (NAC alpha domain containing)
- UNC13A (unc-13 homolog A)
- PTPN5 (protein tyrosine phosphatase non-receptor type 5)
- FBLL1 (fibrillarin like rRNA 2'-O-methyltransferase 1)
- RCOR2 (REST corepressor 2)
- HRH3 (histamine receptor H3)
- DLG4 (discs large MAGUK scaffold protein 4)
- PHF21B (PHD finger protein 21B)
- CHD7 (chromodomain helicase DNA binding protein 7)
- SYT6 (synaptotagmin 6)
- CCKBR (cholecystokinin B receptor)
- TUBB2B (tubulin beta 2B class IIb)
- HCN4 (hyperpolarization activated cyclic nucleotide gated potassium channel 4)
- NSMF (NMDA receptor synaptonuclear signaling and neuronal migration factor)
- GRID2 (glutamate ionotropic receptor delta type subunit 2)
- SPRY4 (sprouty RTK signaling antagonist 4)
- ACTL6B (actin like 6B)
- GAP43 (growth associated protein 43)
- BRSK2 (BR serine/threonine kinase 2)
- MAGEL2 (MAGE family member L2)
- B4GALNT4 (beta-1,4-N-acetyl-galactosaminyltransferase 4)
